# chloride transport

Organism: Nakaseomyces glabratus CBS 138
Source: Gene Ontology annotations
Aspect: biological process
Evidence codes: IEA electronic annotation

The directed movement of chloride into, out of or within a cell, or between cells, by means of some agent such as a transporter or pore.

Genes annotated directly (1):
- CAGL0I01628g: acts upstream of or within, IEA

Identifier: GO:0006821
Parent terms: is a monoatomic anion transport; is a inorganic anion transport
